taste receptor activity (GO:0008527)
Mus musculus, miEAA, GO Annotations indirect mature

microRNAs (16):
mmu-miR-466o-3p, mmu-miR-466i-3p, mmu-miR-466c-3p, mmu-miR-466m-3p, mmu-miR-466b-3p, mmu-miR-329-3p, mmu-miR-467g, mmu-miR-297b-3p, mmu-miR-466d-3p, mmu-miR-466p-3p, mmu-miR-466e-3p, mmu-miR-1b-5p, mmu-miR-466a-3p, mmu-miR-466n-3p, mmu-miR-362-3p, mmu-miR-466f-3p
